Organism: Aspergillus nidulans FGSC A4
Source: Gene Ontology annotations
Aspect: cellular component
Evidence codes: IBA biological aspect of ancestor

Genes annotated directly (1):
- ANIA_09464 (uncharacterized protein): is active in, IBA

GO term: Golgi lumen
The volume enclosed by the membranes of any cisterna or subcompartment of the Golgi apparatus, including the cis- and trans-Golgi networks.
Identifier: GO:0005796
Synonyms: Golgi apparatus lumen
Parent terms: is a intracellular organelle lumen; part of Golgi apparatus
